GO term: binding of sperm to zona pellucida
Species: Gallus gallus
Database: Gene Ontology annotations
Description: The process in which the sperm binds to the zona pellucida glycoprotein layer of the egg. The process begins with the attachment of the sperm plasma membrane to the zona pellucida and includes attachment of the acrosome inner membrane to the zona pellucida after the acrosomal reaction takes place.
Identifier: GO:0007339
Parent terms: is a sperm-egg recognition
Aspect: biological process
Evidence codes: IBA biological aspect of ancestor; IEA electronic annotation

Genes annotated directly (7):
- ZPBP1 (zona pellucida binding protein 1): involved in, IEA; IBA
- ZPBP2 (zona pellucida binding protein 2): involved in, IEA; IBA
- A0A8V0ZYU1: involved in, IEA
- LOC425470 (zona pellucida-binding protein 2-like): involved in, IEA; IBA
- VDAC2 (voltage dependent anion channel 2): involved in, IEA
- A0A8V0ZJ05: involved in, IBA; IEA
- ZP3L2 (zona pellucida sperm-binding protein 3-like): involved in, IBA; IEA

Genes annotated directly: involved in, IBA (7):
- ADAM32L1 (ADAM metallopeptidase domain 32-like 1)
- FETUB (fetuin B)
- ADAM32L2 (ADAM metallopeptidase domain 32-like 2)
- ZP3 (zona pellucida sperm-binding protein 3)
- ADAM32 (ADAM metallopeptidase domain 32)
- ZP2 (zona pellucida glycoprotein 2)
- ZP1 (zona pellucida glycoprotein 1)
